Organism: Mus musculus (genes given as human orthologs)
Source: Harmonizome dataset MPO Gene-Phenotype Associations
Set type: phenotype
Association: gene-phenotype associations from phenotyping studies of knockout mice
Measurement: association by various assays depending on phenotype

Genes (19):
- LEF1 (lymphoid enhancer binding factor 1)
- ZMPSTE24 (zinc metallopeptidase STE24)
- AGPAT2 (1-acylglycerol-3-phosphate O-acyltransferase 2)
- EWSR1 (EWS RNA binding protein 1)
- HNF1A (HNF1 homeobox A)
- CHD2 (chromodomain helicase DNA binding protein 2)
- TWIST2 (twist family bHLH transcription factor 2)
- LIPA (lipase A, lysosomal acid type)
- SMTN (smoothelin)
- PPARG (peroxisome proliferator activated receptor gamma)
- MCOLN1 (mucolipin TRP cation channel 1)
- ARHGAP1 (Rho GTPase activating protein 1)
- ZFP36 (ZFP36 zinc finger CCCH-type)
- LMNA (lamin A/C)
- IKBKG (inhibitor of nuclear factor kappa B kinase regulatory subunit gamma)
- GABBR1 (gamma-aminobutyric acid type B receptor subunit 1)
- CAV1 (caveolin 1)
- POU3F2 (POU class 3 homeobox 2)
- TK2 (thymidine kinase 2)

Set: absent subcutaneous adipose tissue
absence of adipose tissue beneath the skin (Mammalian Phenotype Ontology, MP_0008843)
Link: http://www.informatics.jax.org/searches/Phat.cgi?id=MP:0008843
